microRNA set: DNA protection (GO:0042262)
Species: Mus musculus
Database: miEAA, GO Annotations indirect mature

microRNAs (25):
- mmu-miR-362-3p
- mmu-miR-706
- mmu-miR-546
- mmu-miR-329-3p
- mmu-miR-10b-5p
- mmu-miR-10a-5p
- mmu-miR-1195
- mmu-miR-298-5p
- mmu-miR-466q
- mmu-miR-378a-3p
- mmu-miR-804
- mmu-miR-425-5p
- mmu-miR-1946a
- mmu-miR-26a-5p
- mmu-let-7b-5p
- mmu-miR-1199-5p
- mmu-miR-665-3p
- mmu-miR-1955-5p
- mmu-miR-876-5p
- mmu-miR-709
- mmu-miR-19b-3p
- mmu-miR-3089-5p
- mmu-miR-3082-5p
- mmu-miR-339-5p
- mmu-miR-3065-5p
